glucuronoxylan catabolic process
Aspergillus nidulans FGSC A4, Gene Ontology annotations

The chemical reactions and pathways resulting in the breakdown of a glucuronoxylan.

Identifier: GO:2000886
Synonyms: glucuronoxylan catabolism
Parent terms: is a glucuronoxylan metabolic process; is a xylan catabolic process
Aspect: biological process
Evidence codes: IBA biological aspect of ancestor

Genes annotated directly (1):
- aguA (alpha-glucuronidase aguA): involved in, IBA
